GO term: proline-rich region binding
Species: Danio rerio
Database: Gene Ontology annotations
Description: Binding to a proline-rich region, i.e. a region that contains a high proportion of proline residues, in a protein.
Identifier: GO:0070064
Parent terms: is a protein binding
Aspect: molecular function
Evidence codes: IBA biological aspect of ancestor; ISS sequence or structural similarity

Genes annotated directly (1):
- garem1 (GRB2 associated regulator of MAPK1 subtype 1): enables, ISS; IBA
